sensory perception of touch
Danio rerio, ZFIN single-gene phenotypes, by affected structure or process

The series of events required for an organism to receive a touch stimulus, convert it to a molecular signal, and recognize and characterize the signal. This is a neurological process. The perception of touch in animals is mediated by mechanoreceptors in the skin and mucous membranes and is the sense by which contact with objects gives evidence as to certain of their qualities. Different types of touch can be perceived (for example, light, coarse, pressure and tickling) and the stimulus may be external or internal (e.g. the feeling of a full stomach).

Identifier: GO:0050975
Synonyms: perception of touch; tactile sense; taction; tactition
Parent terms: is a sensory perception of mechanical stimulus
Child terms with annotated genes: detection of mechanical stimulus involved in sensory perception of touch (4)
Aspect: biological process

Genes whose perturbation gives this phenotype (55):
- als2b (alsin Rho guanine nucleotide exchange factor ALS2 b): (disrupted) WT + MO1-als2b ZDB-PUB-080622-17
- ap1s1 (adaptor related protein complex 1 subunit sigma 1): (disrupted) WT + MO1-ap1s1 ZDB-PUB-081217-12
- arnt2 (aryl hydrocarbon receptor nuclear translocator 2): (disrupted) arnt2<hi1715Tg/hi1715Tg> ZDB-PUB-020521-9
- atp2a2a (ATPase sarcoplasmic/endoplasmic reticulum Ca2+ transporting 2a): (disrupted) WT + MO1-atp2a2a ZDB-PUB-051207-8
- atp6v1e1b (ATPase H+ transporting V1 subunit E1b): (disrupted) atp6v1e1b<hi577aTg/hi577aTg> ZDB-PUB-020521-9
- cacna1ab (calcium voltage-gated channel subunit alpha1 Ab): (decreased intensity) cacna1ab<tm154/tm154> ZDB-PUB-120412-3
- cnnm2a (cyclin and CBS domain divalent metal cation transport mediator 2a): (disrupted) TL + MO1-cnnm2a ZDB-PUB-140513-217
- cnnm2b (cyclin and CBS domain divalent metal cation transport mediator 2b): (disrupted) TL + MO1-cnnm2b ZDB-PUB-140513-217
- cox5aa (cytochrome c oxidase subunit 5Aa): (disrupted) WT + MO1-cox5aa ZDB-PUB-070907-25
- cox5ab (cytochrome c oxidase subunit 5Ab): (disrupted) WT + MO1-cox5ab ZDB-PUB-070907-25
- exosc8 (exosome component 8): (disrupted) rw0Tg + MO2-exosc8 ZDB-PUB-140706-19; (disrupted) rw0Tg + MO1-exosc8 ZDB-PUB-140706-19
- fkrp (fukutin related protein): (disrupted) AB + MO3-fkrp ZDB-PUB-091215-30; (disrupted) AB + MO2-fkrp ZDB-PUB-091215-30
- ful: (disrupted) ful<m133/m133> (AB) ZDB-PUB-970210-14
- fus (FUS DNA/RNA binding protein): (disrupted) WT + MO1-fus ZDB-PUB-110811-33
- gle1 (GLE1 RNA export mediator): (decreased process quality) gle1<hi4161aTg/hi4161aTg> ZDB-PUB-120227-8
- hyb: (disrupted) hyb<m385> (AB) ZDB-PUB-970210-3
- lman2la (lectin, mannose binding 2 like a): (disrupted) lman2la<hi472Tg/hi472Tg> (AB) ZDB-PUB-080826-28; (disrupted) lman2la<hi472Tg/hi472Tg> ZDB-PUB-020521-9; (disrupted) sb1Tg + MO1-lman2la ZDB-PUB-080826-28
- mecp2 (methyl CpG binding protein 2): (process quality) mecp2<fh232/fh232> (AB) ZDB-PUB-130805-26; (disrupted) AB + MO5-mecp2 ZDB-PUB-160107-6
- mfn2 (mitofusin 2): (disrupted) WT + MO1-mfn2 ZDB-PUB-101027-4
- mmp25b (matrix metallopeptidase 25b): (decreased process quality) AB + MO3-mmp25b ZDB-PUB-140731-4; (decreased process quality) AB + MO1-mmp25b ZDB-PUB-140731-4
- neurog1 (neurogenin 1): (disrupted) neurog1<hi1059Tg/hi1059Tg> ZDB-PUB-020521-9
- nhm: (disrupted) nhm<m588> (AB) ZDB-PUB-970210-3
- niv: (disrupted) niv<tg229/tg229> ZDB-PUB-970210-5
- pink1 (PTEN induced kinase 1): (arrested) AB + MO1-pink1 + MO2-pink1 ZDB-PUB-080826-16; (disrupted) WT + MO4-pink1 ZDB-PUB-100211-26; (disrupted) WT + MO1-pink1 ZDB-PUB-100211-26
- scn1bb (sodium channel, voltage-gated, type I, beta b): (disrupted) WT + MO2-scn1bb ZDB-PUB-081121-25; (disrupted) WT + MO1-scn1bb ZDB-PUB-081121-25
- scn8aa (sodium channel, voltage gated, type VIII, alpha subunit a): (decreased magnitude) WT + MO1-scn8aa ZDB-PUB-100806-23; (decreased magnitude) scn8aa<tW1752X/tW1752X> ZDB-PUB-100806-23
- sec24d (SEC24 homolog D, COPII coat complex component): (disrupted) sec24d<m421> (AB) ZDB-PUB-970210-3
- sec61a1a (SEC61 translocon subunit alpha 1a): (disrupted) sec61a1a<hi1058Tg/hi1058Tg> ZDB-PUB-060616-39; (disrupted) sec61a1a<hi2839bTg/hi2839bTg> ZDB-PUB-060616-39
- slc17a7a (solute carrier family 17 member 7a): (disrupted) WT + MO1-slc17a7a ZDB-PUB-080309-24
- socs4 (suppressor of cytokine signaling 4): (disrupted) WT + MO1-socs4 ZDB-PUB-220226-8; (disrupted) WT + MO2-socs4 ZDB-PUB-220226-8
- sod1 (superoxide dismutase 1, soluble): (disrupted) WT + MO1-sod1 ZDB-PUB-110811-33
- surf1 (SURF1 cytochrome c oxidase assembly factor): (disrupted) WT + MO1-surf1 ZDB-PUB-070907-25
- tardbpb (TAR DNA binding protein b): (disrupted) WT + MO1-tardbpb ZDB-PUB-110811-33
- tcap (titin-cap (telethonin)): (process quality) WT + MO3-tcap ZDB-PUB-090819-2
- tmie (transmembrane inner ear): (disrupted) WT + MO1-tmie ZDB-PUB-080324-3
- tou: (disrupted) tou<mi173/mi173> ZDB-PUB-100719-60
- unm_m127: (disrupted) unm_m127<m127> (AB) ZDB-PUB-970210-3
- unm_m154: (disrupted) unm_m154<m154> (AB) ZDB-PUB-970210-3
- unm_m167: (arrested) unm_m167<m167> (AB) ZDB-PUB-970210-3
- unm_m246: (disrupted) unm_m246<m246> (AB) ZDB-PUB-970210-3
- unm_m355: (arrested) unm_m355<m355> (AB) ZDB-PUB-970210-3
- unm_m386: (disrupted) unm_m386<m386> (AB) ZDB-PUB-970210-3
- unm_m418: (arrested) unm_m418<m418> (AB) ZDB-PUB-970210-3
- unm_m434: (arrested) unm_m434<m434> (AB) ZDB-PUB-970210-3
- unm_m455: (disrupted) unm_m455<m455> (AB) ZDB-PUB-970210-3
- unm_m493: (arrested) unm_m493<m493> (AB) ZDB-PUB-970210-3
- unm_m519: (arrested) unm_m519<m519> (AB) ZDB-PUB-970210-3
- unm_m522: (disrupted) unm_m522<m522> (AB) ZDB-PUB-970210-3
- unm_m564: (arrested) unm_m564<m564> (AB) ZDB-PUB-970210-3
- unm_m596: (disrupted) unm_m596<m596> (AB) ZDB-PUB-970210-3
- unm_m624: (arrested) unm_m624<m624> (AB) ZDB-PUB-970210-3
- unm_m665: (disrupted) unm_m665<m665> (AB) ZDB-PUB-970210-3
- unm_m723: (disrupted) unm_m723<m723> (AB) ZDB-PUB-970210-3
- unm_m749: (disrupted) unm_m749<m749> ZDB-PUB-970210-3
- unm_m92: (arrested) unm_m92<m92> (AB) ZDB-PUB-970210-3

Further genes annotated to more specific terms (3):
- gne (glucosamine (UDP-N-acetyl)-2-epimerase/N-acetylmannosamine kinase)
- pigk (phosphatidylinositol glycan anchor biosynthesis, class K)
- pigu (phosphatidylinositol glycan anchor biosynthesis, class U)
